Gene set: TDP2
Species: Homo sapiens
Database: Harmonizome dataset Pathway Commons Protein-Protein Interactions
Description: tyrosyl-DNA phosphodiesterase 2. This gene encodes a member of a superfamily of divalent cation-dependent phosphodiesterases. The encoded protein associates with CD40, tumor necrosis factor (TNF) receptor-75 and TNF receptor associated factors (TRAFs), and inhibits nuclear factor-kappa-B activation. This protein has sequence and structural similarities with APE1 endonuclease, which is involved in both DNA repair and the activation of transcription factors. [provided by RefSeq, Jul 2008] (NCBI Entrez Gene Database, 51567)
Link: http://www.ncbi.nlm.nih.gov/gene/51567
Set type: interacting protein
Association: protein-protein associations from low-throughput or high-throughput protein-protein interaction data
Measurement: association by data aggregation

Genes (37):
ACVR1B AKAP19 AKAP9 ATP5MC2 ATXN1 CD40 DLX3 EPS8 ETS1 ETS2 FLI1 HNF4A JAM2 MAPK6 NFKB1 NFKBIA NRF1 PARK7 PSEN1 RAB11A RELA SKIL SMAD3 SNX13 SRPK2
SUMO1 SUMO2 SUMO3 TAP1 TNFRSF1B TNFRSF8 TRAF2 TRAF3 TRAF5 TRAF6 UBC UBE2I
